Organism: Homo sapiens
Source: RegNetwork

Targets (22):
PIAS3 TP53 TOPORS UBE2I DAXX FRA10AC1 VIM HMGXB4 PRKCA PRKCQ KAT5 YBX1 PRKCB PRMT1 C1QBP RACK1 ENO2 PRKCZ CHD3 PPP1R15A PRKCG PRKCD

Regulator: HABP4 (hyaluronan binding protein 4)
